Transcription factor: YAP1 (Yes1 associated transcriptional regulator)
Species: Homo sapiens
Database: TransmiR v3, literature

Activated microRNAs (6):
- hsa-mir-106b: PMID 27797825
- hsa-mir-130a: PMID 26272168
- hsa-mir-21: endometrial stromal cell, ChIP; PMID 37071897
- hsa-mir-25: PMID 27797825
- hsa-mir-30a: HEI-193, ChIP; PMID 34265306
- hsa-mir-93: PMID 27797825
